Organism: Homo sapiens
Source: GenCC gene-disease validity submissions

Genes (9):
- TPP1 (tripeptidyl peptidase 1): definitive (autosomal recessive, ClinGen) PMID:10330339 PMID:12134079
- CLN8 (CLN8 transmembrane ER and ERGIC protein): definitive (autosomal recessive, ClinGen) PMID:10508524 PMID:15024724
- PPT1 (palmitoyl-protein thioesterase 1): definitive (autosomal recessive, ClinGen) PMID:11717424 PMID:19302939
- CLN5 (CLN5 lysosomal BMP synthase): definitive (autosomal recessive, ClinGen) PMID:9662406 PMID:10953198
- MFSD8 (major facilitator superfamily domain containing 8): definitive (autosomal recessive, ClinGen) PMID:17564970 PMID:19201763
- GRN (granulin precursor): definitive (autosomal recessive, ClinGen) PMID:22608501 PMID:27021778
- CTSD (cathepsin D): definitive (autosomal recessive, ClinGen) PMID:3543065 PMID:10856224
- CLN3 (CLN3 lysosomal/endosomal transmembrane protein, battenin): definitive (autosomal recessive, ClinGen) PMID:19135632 PMID:19489875
- CLN6 (CLN6 transmembrane ER protein): definitive (autosomal recessive, ClinGen) PMID:11727201 PMID:11791207; definitive (autosomal recessive, Natera)

Disease: neuronal ceroid lipofuscinosis
Identifier: MONDO:0016295
